Organism: Homo sapiens
Source: Harmonizome dataset DepMap CRISPR Gene Dependency
Set type: cell line
Association: gene-cell line associations by sensitivity of cell line to gene knockdown
Measurement: relative cell proliferation

Genes (462):
SCN10A, TRMT2B, ITIH4, BMP7, PLCD1, NXF3, CNN1, TLN2, TGM6, CCR8, GHSR, CAND2, CDC42BPB, CACNA1A, DHDH, CERS4, ANKRD29, CAPN5, OCSTAMP, DNAH9, PCOLCE2, TMEM37, SLCO4A1, MID2, DNAH1,
CASS4, KLHL25, DRD3, LRRC15, GPR68, CUL9, ARC, DAND5, SLC7A14, PDILT, ZNF276, PARP14, XIRP1, SPATA25, SLC24A4, PCK1, FRMPD2, UNC79, UCP3, PCDH19, PLD1, TMEM61, TSHR, ITPR1, PRRG3,
ANGPTL8, GABRE, SLC22A3, ARMC12, RCBTB2, ADGRF5, SIRT5, CNBD2, SEMA5B, MAP1LC3A, CA7, ZAR1, KIAA1614, ABCB9, MAN2B1, C2CD2, PEBP1, VIPR2, TSPAN17, RYR1, TGFBR1, RFX8, ELF4, ADAM20, SLC32A1,
SNCG, TMC7, EDAR, SLITRK2, SCN11A, RAB6B, GABRA3, PLVAP, UHRF2, C16orf46, PLPPR2, GABRB1, UBASH3A, WWP2, DPF3, SIGLEC5, RPS6KL1, SPINK8, EMD, NINJ2, TTBK1, FBXW12, DENND10, RBM46, VPS8,
HAO2, NTAN1, SPRY3, FANCD2OS, ZKSCAN7, KRABD1, CLDN1, MCOLN2, CLSTN2, CASR, KY, CCL19, SCTR, FAM234B, CLEC4G, EMILIN2, CHST7, ASPG, PGLYRP1, SMPD3, PPM1J, PLP1, NOL4L, XYLB, OR7D2,
TM4SF19, LRAT, SACK1C, TPRA1, TMEM161A, SLC9A5, PKD2L1, CAMK2A, ARMCX6, GATA5, TMEM177, SLC7A6, CRISPLD2, SLC43A2, SERPINA3, FHDC1, ZNF469, ATP1A3, TRAF3IP3, HIP1, TMEM266, DNAH10, C19orf38, TMEM86A, MMP9,
PBX2, ANKRA2, MYH11, GPR142, MS4A10, TUBB4A, JMJD7, PDE4A, ASF1B, BPI, HAL, FLT4, PAK3, PRLHR, SEL1L3, LBP, INKA2, TRPV5, CBS, NCF2, DPPA2, UNC5CL, ADGRE3, KCTD9, YIPF7,
RLN3, IGSF23, PRRT3, ASB13, CHRNA9, TRIM54, MYMK, UCN3, S100A11, GLB1, TMEM108, TLR9, HTRA4, NRK, PHLDB3, SPATS1, REEP2, TP53AIP1, OR7C2, ZFYVE1, CAMK1G, TRAPPC9, FRMD6, TP63, ZNF449,
PHF7, STH, RABEP2, BCORL1, C3orf70, HPD, MAGEH1, FBLN5, ARMH4, CHRM5, NCR1, SLC25A48, PALD1, ADGRF1, ZNF318, USP32, TULP1, OR10K2, ABCD4, PRKCG, TAGLN3, IRS1, CDR2, SLC14A2, PLAAT5,
RCVRN, ZGLP1, SLC52A1, SLC6A1, GRID2, TOM1, PPP1R13B, APCDD1L, PLB1, TJAP1, PPDPFL, CYP27A1, FBXO24, VPS4B, SNORC, ADAM9, SPANXN5, IL1RN, TERB2, BMERB1, RAB9B, GIPC1, HOXC4, KCNJ3, GRHL2,
DENND3, SLC37A1, RNASEL, OR13G1, FBXL12, ZNF512, SPARCL1, TBC1D25, B3GNT4, PAPLN, TDRD6, WFDC11, CEP97, DUSP18, UBE2E3, OR52B2, SYTL3, SUSD5, CFAP57, TLR5, SLC41A3, TGFBR2, ARHGAP23, ZBTB47, PTAR1,
LAMA3, CLDN16, SH3TC2, NFATC3, PNMA5, ZSCAN18, CCL26, TPD52L3, L1CAM, LYST, RAD23A, MAGEA8, TSGA13, ADAP2, PCDH12, PLA2G4D, ACSM6, MYOM3, ZNF326, COBL, CTIF, GTF2IRD1, LGALS4, FSD2, DCX,
MAGED1, MED25, ACER1, ZC4H2, SLCO2A1, PHKG1, CPNE2, JUNB, ZNF618, CIBAR2, PCSK1, CYB5D2, SCMH1, ITGA11, NKX2-8, PADI3, PDE9A, NIPAL2, ZNF662, OLFM2, DKKL1, ESYT3, SYPL2, SOCS5, IGSF5,
BPIFB4, CFAP144, MELTF, P2RX5, VIPAS39, CCR10, LLGL2, ALDH1B1, SIVA1, NT5DC2, TMEM98, TEKT3, KCNRG, OR1D5, SYNPO2L, RASL10B, IL37, LIN37, TMED8, EPHX1, SZT2, OVGP1, CSPG5, TTC16, NANOS3,
GAL, ADSS1, CCDC71, CIITA, THYN1, CNTNAP1, TMEM230, PLA2G3, RABIF, CMIP, FHIP1B, PHAF1, NCOR2, ZNF396, PER2, GHRL, CA1, SLC12A8, IL17F, KCTD16, PKP2, FAM167B, IL22RA2, TMEM74B, CPAMD8,
SPIC, MAP2K1, TPH2, PLA2R1, SOAT2, FAM135B, RAF1, GLTP, SYT2, MPP3, WFDC12, KCNE5, RINL, SLC22A8, SAG, SFR1, CA11, RTP2, KCNA10, MAP1LC3B2, TECPR2, SEPTIN8, TWF2, ASXL1, CDK3,
SAMD4A, C20orf141, CDK18, EGLN2, ANKRD53, ZSCAN2, TESMIN, NLRP4, TTC9B, PDE7B, PYGM, LRRC8B, NCR2, DNAJB8, SFTPB, ICMT, ARFGEF3, C1RL, RCAN2, HPSE, GRM3, NR4A2, VPS4A, UFSP2, NES,
TNRC6C, FOSL2, PSD4, PEX5L, FIS1, GLO1, TMED1, GRK7, PRPH2, LINGO4, SFXN2, ADGRF3, RNF5, SERPINB9, KCNJ1, FAM219A, CLSTN3, BLVRA, CYP2A13, ARHGEF7, GJD4, HNRNPAB, ADAT1, AFP, SLC4A5,
USP44, TBC1D2, PDZK1, SLC22A14, ZNF653, WFDC8, BEX5, DNPH1, C3, FBLN7, BGLAP, CDHR1

Gene list: PK8
Pancreatic Adenocarcinoma cell line (Cancer Dependency Map)
Link: https://depmap.org/portal/cell_line/ACH-002039
